developmental and epileptic encephalopathy 82
Homo sapiens, Alliance of Genome Resources disease annotations

A developmental and epileptic encephalopathy characterized by onset of seizures in the first year of life, hypotonia, feeding difficulties, severely impaired intellectual development, and global developmental delay that has material basis in homozygous or compound heterozygous mutation in the GOT2 gene on chromosome 16q21.

Identifier: DOID:0080715
Synonyms: DEE82; deficiency of mitochondrial glutamate oxaloacetate transaminase; early infantile epileptic encephalopathy 82; EIEE82; GOT2 deficiency; GOT2-RELATED CONDITION
Parent terms: is a early infantile epileptic encephalopathy; is a autosomal recessive disease; is a developmental and epileptic encephalopathy
Evidence codes: IAGP association of genotype and phenotype; IEA electronic annotation

Associated genes (1):
- GOT2 (glutamic-oxaloacetic transaminase 2): implicated, IAGP | implicated via orthology, IEA based on got2a (Dre)
